Organism: Homo sapiens
Source: miEAA, miRPathDB GO Biological process mature

microRNAs (25):
hsa-miR-181b-5p hsa-miR-148a-3p hsa-miR-125a-5p hsa-miR-29a-3p hsa-miR-27b-3p hsa-miR-200b-3p hsa-miR-429 hsa-miR-93-5p hsa-miR-21-5p hsa-miR-6083 hsa-miR-9-3p hsa-miR-153-3p hsa-miR-221-3p hsa-miR-26a-5p hsa-miR-200c-3p hsa-miR-574-3p hsa-miR-183-5p hsa-miR-182-5p hsa-miR-124-3p hsa-miR-4256 hsa-miR-155-5p hsa-miR-6833-5p hsa-miR-422a hsa-miR-144-3p hsa-miR-1179

microRNA set: cellular response to corticosteroid stimulus
